Organism: Xenopus laevis
Source: Alliance of Genome Resources disease annotations
Evidence codes: IEA electronic annotation

Associated genes (2):
- mecp2.S (methyl-CpG binding protein 2 S homeolog): implicated via orthology, IEA based on MECP2 (Hsa)
- mecp2.L (methyl-CpG binding protein 2 L homeolog): implicated via orthology, IEA based on MECP2 (Hsa)

Disease: severe congenital encephalopathy due to MECP2 mutation
A brain disease characterized by severe neonatal encephalopathy, developmental delay, and microcephaly that has material basis in hemizygous mutation in the MECP2 gene on chromosome Xq28.
Identifier: DOID:0111932
Synonyms: MECP2-related severe neonatal encephalopathy; neonatal severe encephalopathy; neonatal severe encephalopathy due to MECP2 mutation; neonatal severe encephalopathy due to MECP2 mutations; severe neonatal-onset encephalopathy with microcephaly
Parent terms: is a X-linked recessive disease; is a physical disorder; is a X-Linked Intellectual Developmental Disorders
